Organism: Homo sapiens
Source: Harmonizome dataset WikiPathways Pathways 2024
Set type: pathway
Association: protein-pathway associations from curated pathways
Measurement: association by literature curation

Genes (16):
ATG101, ATG13, ATG16L1, GABARAP, GABARAPL1, GABARAPL2, MAP3K5, PTK2, PTK2B, RB1, RB1CC1, TNF, TP53, TRAF2, ULK1, WDR45B

Gene set: 8q11 23 RB1CC1 copy number variation
Link: https://www.wikipathways.org/pathways/WP5412.html
